Organism: Homo sapiens
Source: ChEA3, Enrichr query co-occurrence library
Content: the 300 genes that most often appear with the factor in gene lists submitted for enrichment analysis

Co-occurring genes (294):
SLC6A2, PTP4A3, LPAR1, CACNA1A, HHAT, LHFPL3, PXDN, CELSR1, HOXC13, TRPM2, TINAGL1, ONECUT2, CHD6, PITX2, NR2F2, MSX2, RBFOX1, AURKB, OSER1, LHX2, SORCS3, NCOA3, PAX6, SOX11, LGALSL,
PAX2, CACNA1E, PAX1, LGALS12, GATA3, AJAP1, HOOK1, PTPRN2, SHANK2, ESRRG, GATA4, FOXG1, MAFB, S100G, KCNMA1, EN1, LMX1B, PRDM16, POU3F1, NPPC, CADPS2, EBF2, EGR3, MRTFA, TBX15,
FOXE1, ANK1, MMP25, PRDM1, LRIG1, ZEB2, MOCOS, SGK1, ISL1, TWIST2, NR5A2, LHX9, NFIA, TRIM36, CACNA1B, DPP6, DLEC1, ABTB3, CDH19, BARHL2, ZBTB16, RFX4, EBF1, NTRK2, PAX5,
PAX7, SHH, ASCL2, ZFHX3, DIO3, SIX3, DPYSL2, PITX1, SLCO5A1, VSIG2, FZD10, CADM1, IGFBP3, LHX1, NRXN3, HOXC4, PLPPR3, FEZF2, TFAP2A, CDKN1A, PAX3, PLXNC1, ESR1, MEIS1, DLK1,
SP8, NRXN1, SALL3, KIAA1217, MECOM, LOXL2, AUTS2, EVX1, BHLHE40, NAV2, SIM1, OTX1, NPAS3, PAX9, TFAP2B, PHACTR3, POU3F3, MNX1, NPTX2, OTP, OTX2, SOX17, DLX2, GREM1, LEF1,
HOOK2, SKOR1, ZIC1, EFNA2, TLX3, GBX2, LHX4, EPHA7, DMRTA2, PCDH7, CUX2, PDGFRA, SALL1, FOXC2, OLIG3, TCF21, PHACTR1, GATA6, HES2, CXCL10, FOXI2, NTN1, NELL2, WT1, GRHL3,
NTF3, ATOH8, RGMA, OPCML, ASCL1, MYBPC1, POU4F1, GRHL2, GDNF, GAD1, EPHB1, AVPR1A, TBX4, PCDH8, OSR2, KCNN2, EMX2, KIF26B, PROX1, EDN3, FOXD3, TBX3, FGFR1, IRX4, ADCYAP1,
DDR2, ZFHX4, RUNX1T1, ATOH1, ACTA1, ANKS1B, NR2E1, EGR2, DLX3, RAB37, CYP26A1, LMX1A, GRIK3, PTPRU, CASZ1, NR4A3, CREB5, FOXB1, ALDH1A2, KCNJ2, TFAP2C, NPY, EYA2, SP5, DLX1,
HECA, PRDM13, TBX5, GRID2, DLX5, EBF3, NEUROG3, ONECUT3, HIC1, SIX6, FBN2, LOX, HOXD10, EMX1, MPP2, BARX2, ARID5B, MYB, FOS, PDE4D, IRF4, FOXQ1, PRKRA, AHNAK, NEUROD1,
FOXA2, TMEM132C, ADRA2C, RASGRF1, HAND1, MYCN, NRN1, ATP8A2, LBX1, ALDH1A3, MME, LHX5, LDLRAD4, AFF3, COLEC11, WNT6, HOXD9, LHX8, DAB1, KLF4, PRMT8, TAC1, HOXA5, NELL1, SOX1,
CD200R1, TNS3, FOXC1, IRX1, RARB, HOXC12, GFRA1, DNPEP, FAM163A, DUSP29, PCDH10, TLX2, CXCL12, NFIX, POU4F2, DUSP6, WNT3A, GRID1, TBXT, CXCR4, ST18, BMP7, SFRP2, POU3F2, EGR4,
FOXL1, TBX2, FLRT2, PIK3R1, BASP1, NEURL1, SIX2, TLX1, DNAH8, EYA1, SLC9A2, FMN2, ALX4, PENK, PDE4B, PHOX2B, FOXP1, GRIN2B, HS3ST2

Transcription factor: ASCL4 (achaete-scute family bHLH transcription factor 4)
